Organism: Sus scrofa
Source: Gene Ontology annotations
Aspect: biological process
Evidence codes: IEA electronic annotation

Genes annotated directly (1):
- LIF (LIF interleukin 6 family cytokine): involved in, IEA

Further genes annotated to more specific terms (1):
STAT1

GO term: regulation of metanephric nephron tubule epithelial cell differentiation
Any process that modulates the frequency, rate or extent of metanephric nephron tubule epithelial cell differentiation.
Identifier: GO:0072307
Parent terms: is a regulation of nephron tubule epithelial cell differentiation
Regulates: regulates metanephric nephron tubule epithelial cell differentiation
Child terms with annotated genes: negative regulation of metanephric nephron tubule epithelial cell differentiation (1)
